microRNA set: nucleoside transport
Species: Homo sapiens
Database: miEAA, miRPathDB GO Biological process mature

microRNAs (3):
- hsa-miR-4756-5p
- hsa-miR-1321
- hsa-miR-4739
